# absent startle reflex

Organism: Mus musculus (genes given as human orthologs)
Source: Harmonizome dataset MPO Gene-Phenotype Associations
Set type: phenotype
Association: gene-phenotype associations from phenotyping studies of knockout mice
Measurement: association by various assays depending on phenotype

failure to respond to variable stimuli, often auditory; usually measured by amplitude of whole body flinch (Mammalian Phenotype Ontology, MP_0006359)

Genes (22):
- ABHD12 (abhydrolase domain containing 12, lysophospholipase)
- ABL2 (ABL proto-oncogene 2, non-receptor tyrosine kinase)
- CASP3 (caspase 3)
- CDH23 (cadherin related 23)
- CLDN9 (claudin 9)
- ELMOD1 (ELMO domain containing 1)
- FOS (Fos proto-oncogene, AP-1 transcription factor subunit)
- FZD4 (frizzled class receptor 4)
- GFI1 (growth factor independent 1 transcriptional repressor)
- GRXCR1 (glutaredoxin and cysteine rich domain containing 1)
- KCNJ10 (potassium inwardly rectifying channel subfamily J member 10)
- LOC102723475 (potassium voltage-gated channel subfamily E regulatory subunit 1B)
- LRRC4 (leucine rich repeat containing 4)
- LRTOMT (leucine rich transmembrane and O-methyltransferase domain containing)
- MYO7A (myosin VIIA)
- NTNG2 (netrin G2)
- OTOG (otogelin)
- PCDH15 (protocadherin related 15)
- S1PR2 (sphingosine-1-phosphate receptor 2)
- SCARB2 (scavenger receptor class B member 2)
- SLC12A2 (solute carrier family 12 member 2)
- SLC17A8 (solute carrier family 17 member 8)

Link: http://www.informatics.jax.org/searches/Phat.cgi?id=MP:0006359
